Organism: Homo sapiens
Source: Alliance of Genome Resources disease annotations
Evidence codes: IAGP association of genotype and phenotype; IEA electronic annotation

Associated genes (1):
- PORCN (porcupine O-acyltransferase): implicated via orthology, IEA based on Porcn (Mmu) | implicated, IAGP

Disease: focal dermal hypoplasia
A syndrome characterized at birth by streaks of very thin skin (dermal hypoplasia), cutis aplasia, and telangiectases, and has material basis in heterozygous mutation in the PORCN gene on chromosome Xp11.23.
Identifier: DOID:2120
Synonyms: DHOF; FDH; focal dermal hypoplasias; FODH; Goltz's syndrome; Goltz-Gorlin syndrome
Parent terms: is a X-linked dominant disease; is a dysostosis; is a ectodermal dysplasia
